MAGEB18 (Homo sapiens): relations recorded in curated interaction databases

MAGEB18 interacts with ATXN1 (IntAct/BioGRID) [PMID 23275563]; COQ8A (IntAct) [PMID 32814053]; GABPB1 (IntAct/BioGRID/HPRD) [PMID 16189514, 19060904]; GLE1 (IntAct) [PMID 32814053]; HTT (IntAct/BioGRID) [PMID 23275563, 32814053]; LAMP2 (IntAct) [PMID 32814053]; LNX1 (IntAct/BioGRID/HPRD) [PMID 16189514, 20864041, 25416956, 29892012, 32296183]; MAGEB10 (BioGRID) [PMID 33961781]; MIA2 (IntAct/BioGRID) [PMID 25416956]; SH3GLB1 (IntAct) [PMID 32814053]; TNIP1 (IntAct/BioGRID/HPRD) [PMID 16189514, 25416956]; TP53 (IntAct/BioGRID/HPRD) [PMID 16189514, 16713569, 31515488]; TRIM37 (IntAct/BioGRID/HPRD) [PMID 16189514]; WFS1 (IntAct) [PMID 32814053].